double-stranded RNA binding (GO:0003725)
Drosophila melanogaster, FlyEnrichr library GO Molecular Function 2018

Set type: genes annotated to a Gene Ontology molecular function

Genes (22):
- CG8441 (uncharacterized protein)
- Dcr-2 (Dicer-2)
- stau (staufen)
- CG5641 (uncharacterized protein)
- Zn72D (Zinc-finger protein at 72D)
- Son (Son RNA binding protein)
- Dcr-1 (Dicer-1)
- mRpL44 (mitochondrial ribosomal protein L44)
- Adat1 (Adenosine deaminase, tRNA-specific 1)
- CG11726 (uncharacterized protein)
- r2d2 (r2d2)
- CG12493 (uncharacterized protein)
- DIP1 (DISCO Interacting Protein 1)
- Aptx (aprataxin)
- drosha (drosha)
- loqs (loquacious)
- mle (maleless)
- Adar (Adenosine deaminase acting on RNA)
- eIF4H1 (eukaryotic translation initiation factor 4H1)
- pasha (partner of drosha)
- eIF4H2 (eukaryotic translation initiation factor 4H2)
- eIF4B (eukaryotic translation initiation factor 4B)
